Curated gene-disease associations, DisGeNET
Organism: Homo sapiens

Bpes, Type I, Autosomal Recessive: FOXL2
Brachial Neuralgia: SEPTIN9
Brachial Plexus Neuritis: SEPTIN9
Brachydactyly syndrome type B: ROR2
Brachydactyly syndrome type C: GDF5, BMPR1B
Brachydactyly syndrome type E: HOXD13, PTHLH
Brachydactyly type C: GDF5, BMPR1B, DMP1
Brachydactyly with hypertension: PDE3A
Brachyolmia: LTBP3
Brachyolmia Type 3: TRPV4
Brachytelephalangic Chondrodysplasia Punctata: ARSL
Bradykinesia: GCH1, APOD, OPRL1
Brain Aneurysm: NCF1
Brain Anomalies, Retardation, Ectodermal Dysplasia, Skeletal Malformations, Hirschsprung Disease, Ear-Eye Anomalies, Cleft Palate-Cryptorchidism, And Kidney Dysplasia-Hypoplasia: MBTPS2
Brain Diseases, Metabolic: CPT2, ALDH5A1
Brain Diseases, Metabolic, Acquired: CPT2, ALDH5A1
Brain Embolism and Thrombosis: PLAT, PLAU
Brain Hypoxia: ITPR1, ITPR2
Brain Small Vessel Disease With Axenfeld-Rieger Anomaly: COL4A1
Brain Thrombosis: SERPINC1, PLAT, VWF
Brain Thrombus: SERPINC1, PLAT, VWF
Brain calcification Rajab type: FARSB
Brainstem dysplasia: MACF1
Branchio-skeleto-genital syndrome: CDH11
Branchiootic syndrome: EYA1, SIX1
Breast Diseases: TP63
Brittle hair: CARS1
Brody myopathy: ATP2A1
Bronchial Diseases: NOS2, TACR2, TACR1
Bronchiolitis Obliterans: IFNG
Bronchiolitis, Exudative: IFNG
Bronchiolitis, Proliferative: IFNG
Bronchitis, Chronic: VEGFA, NPY
Bronchopulmonary Dysplasia: IL1B, TXN, POSTN
Brown oculocutaneous albinism: OCA2
Brown-Vialetto-Van Laere Syndrome 1: SLC52A3, SLC52A2
Brucellosis: NPC1
Brucellosis, Pulmonary: NPC1
Bruck syndrome: PLOD2, FKBP10
Bruck syndrome 1: FKBP10, PLOD2
